Organism: Bos taurus
Source: Gene Ontology annotations
Aspect: molecular function
Evidence codes: IBA biological aspect of ancestor; IDA direct assay; IEA electronic annotation; ISS sequence or structural similarity

Genes annotated directly (13):
- PDXP: enables, IDA PMID:15580268; IEA
- PPP4C: contributes to, IDA PMID:10026142
- SSH1: enables, IBA; IEA
- PPP2CA: contributes to, IEA
- SSH3: enables, IBA; IEA
- DUSP4: enables, IBA
- CDC25A (cell division cycle 25A): enables, ISS; IEA
- MTM1 (myotubularin 1): enables, ISS
- PPM1A: enables, IEA; ISS
- DUSP2: enables, IBA; IEA
- CTDNEP1: enables, ISS; IEA
- DUSP1: enables, IBA
- DUSP5: enables, IBA

Genes annotated directly: enables, IEA (37):
- CDKN3 (cyclin dependent kinase inhibitor 3)
- CTDP1
- DNAJC6 (DnaJ heat shock protein family (Hsp40) member C6)
- DUSP16
- DUSP6
- DUSP7
- DUSP9
- E1BAB2
- GAK (cyclin G associated kinase)
- HTT (huntingtin)
- LOC112441581
- LOC112441582
- LOC112445820
- LOC516736 (phosphatidylinositol 3,4,5-trisphosphate 3-phosphatase TPTE2)
- PPEF1
- PPEF2
- PPM1B
- PPM1G
- PPM1N
- PPP1CA
- PPP1CB
- PPP1R3D
- PPP1R3E
- PPP5C
- PTEN
- PTPN1
- PTPN12
- PTPN18
- PTPN22
- PTPRS
- RNGTT (RNA guanylyltransferase and 5'-phosphatase)
- SSH2
- SSU72
- TIMM50 (translocase of inner mitochondrial membrane 50)
- TNS2 (tensin 2)
- TNS3 (tensin 3)
- UBLCP1

Complexes and other annotated entities (1):
- PPP4C-PPP4R1 protein phosphatase 4 complex: enables, IDA PMID:10026142

Further genes annotated to more specific terms (113):
ACP1, ACP3, BCKDK, CDC14A, CDC14B, CDC25B, CDC25C, CPPED1, CTDSP1, CTDSP2, CTDSPL, CTDSPL2, DUSP10, DUSP11, DUSP12, DUSP13B, DUSP14, DUSP15, DUSP18, DUSP19, DUSP21, DUSP22, DUSP23, DUSP26, DUSP28,
DUSP29, DUSP3, DUSP8, EPM2A, EYA1, EYA2, EYA3, EYA4, ILKAP, LCK, LOC101903026, LOC101906111, LOC526769, MDP1, MTMR1, MTMR14, MTMR3, MTMR4, MTMR6, MTMR7, MTMR8, PALD1, PDP1, PDP2, PGAM5,
PGP, PHLPP1, PHLPP2, PHPT1, PP2D1, PPA1, PPA2, PPM1D, PPM1E, PPM1F, PPM1H, PPM1J, PPM1K, PPM1L, PPM1M, PPP1CC, PPP2CB, PPP3CA, PPP3CB, PPP3CC, PPP6C, PPTC7, PTP4A2, PTP4A3, PTPDC1,
PTPN11, PTPN13, PTPN14, PTPN2, PTPN20, PTPN21, PTPN23, PTPN3, PTPN4, PTPN5, PTPN6, PTPN7, PTPN9, PTPRA, PTPRB, PTPRC, PTPRD, PTPRE, PTPRF, PTPRG, PTPRH, PTPRJ, PTPRK, PTPRM, PTPRN2,
PTPRO, PTPRQ, PTPRR, PTPRT, PTPRU, PTPRV, PTPRZ1, RIPK1, RPAP2, RPRD1B, STYXL2, TAB1, UBASH3B

GO term: phosphoprotein phosphatase activity
Catalysis of the reaction: a phosphoprotein + H2O = a protein + phosphate. Together with protein kinases, these enzymes control the state of phosphorylation of cellular proteins and thereby provide an important mechanism for regulating cellular activity.
Identifier: GO:0004721
Synonyms: phosphoprotein phosphohydrolase activity; protein phosphatase activity
Parent terms: is a phosphatase activity; is a catalytic activity, acting on a protein
Child terms with annotated genes: protein serine/threonine phosphatase activity (88); protein tyrosine phosphatase activity (100); protein tyrosine/serine/threonine phosphatase activity (74); protein tyrosine/threonine phosphatase activity (5); transmembrane receptor protein phosphatase activity (3); MAP kinase phosphatase activity (18); [3-methyl-2-oxobutanoate dehydrogenase (lipoamide)]-phosphatase activity (1); myosin-light-chain-phosphatase activity (1); protein histidine phosphatase activity (1); histone phosphatase activity (1)
